Organism: Schizosaccharomyces pombe
Source: Gene Ontology annotations
Aspect: cellular component
Evidence codes: IBA biological aspect of ancestor; ISO sequence orthology

Genes annotated directly (4):
- nup146 (nucleoporin, WD repeat Nup146): part of, ISO
- gle1 (nucleoporin Gle1): part of, IBA
- nup189 (nucleoporin Nup98 and Nup96): part of, IBA
- nup82 (linker nucleoporin Nup82): part of, ISO

GO term: nuclear pore cytoplasmic filaments
Filamentous extensions on cytoplasmic face of the nuclear pore complex (NPC). In S. cerevisiae, Nup159p, Nup82p, and Nup42p contribute to the cytoplasmic filaments. In vertebrates, Nup358 is a major component.
Identifier: GO:0044614
Synonyms: cytoplasmic fibers of the NPC; cytoplasmic fibers of the nuclear pore complex
Parent terms: is a nuclear protein-containing complex; part of nuclear pore
